positive regulation of leukocyte differentiation
Homo sapiens, Harmonizome dataset GO Biological Process Annotations 2015

Any process that activates or increases the frequency, rate or extent of leukocyte differentiation. (Gene Ontology, GO_1902107)

Link: http://amigo.geneontology.org/amigo/term/GO:1902107
Set type: biological process

Genes (114):
- ACIN1 (apoptotic chromatin condensation inducer 1)
- ADA (adenosine deaminase)
- ADAM8 (ADAM metallopeptidase domain 8)
- AP3B1 (adaptor related protein complex 3 subunit beta 1)
- AP3D1 (adaptor related protein complex 3 subunit delta 1)
- ASXL2 (ASXL transcriptional regulator 2)
- ATP11C (ATPase phospholipid transporting 11C (ATP11C blood group))
- ATP6AP1 (ATPase H+ transporting accessory protein 1)
- AXL (AXL receptor tyrosine kinase)
- BAD (BCL2 associated agonist of cell death)
- BTK (Bruton tyrosine kinase)
- CA2 (carbonic anhydrase 2)
- CARMIL2 (capping protein regulator and myosin 1 linker 2)
- CASP8 (caspase 8)
- CCL19 (C-C motif chemokine ligand 19)
- CCR1 (C-C motif chemokine receptor 1)
- CD101 (CD101 molecule)
- CD27 (CD27 molecule)
- CD46 (CD46 molecule)
- CD74 (CD74 molecule)
- CD80 (CD80 molecule)
- CD83 (CD83 molecule)
- CD86 (CD86 molecule)
- CREB1 (cAMP responsive element binding protein 1)
- CSF1 (colony stimulating factor 1)
- CTNNBIP1 (catenin beta interacting protein 1)
- DCSTAMP (dendrocyte expressed seven transmembrane protein)
- EGR3 (early growth response 3)
- FADD (Fas associated via death domain)
- FLT3LG (fms related receptor tyrosine kinase 3 ligand)
- FOS (Fos proto-oncogene, AP-1 transcription factor subunit)
- FOXP3 (forkhead box P3)
- GAS6 (growth arrest specific 6)
- GATA3 (GATA binding protein 3)
- GLI2 (GLI family zinc finger 2)
- GLI3 (GLI family zinc finger 3)
- GNAS (GNAS complex locus)
- GPR68 (G protein-coupled receptor 68)
- HAX1 (HCLS1 associated protein X-1)
- HLA-G (major histocompatibility complex, class I, G)
- HLX (H2.0 like homeobox)
- ID2 (inhibitor of DNA binding 2)
- IFNG (interferon gamma)
- IHH (Indian hedgehog signaling molecule)
- IKZF1 (IKAROS family zinc finger 1)
- IL12A (interleukin 12A)
- IL12B (interleukin 12B)
- IL12RB1 (interleukin 12 receptor subunit beta 1)
- IL15 (interleukin 15)
- IL17A (interleukin 17A)
- IL2 (interleukin 2)
- IL20 (interleukin 20)
- IL21 (interleukin 21)
- IL23A (interleukin 23 subunit alpha)
- IL23R (interleukin 23 receptor)
- IL2RA (interleukin 2 receptor subunit alpha)
- IL3 (interleukin 3)
- IL34 (interleukin 34)
- IL36B (interleukin 36 beta)
- IL36R (interleukin 36 receptor)
- IL4 (interleukin 4)
- IL4R (interleukin 4 receptor)
- IL5 (interleukin 5)
- IL6 (interleukin 6)
- IL7 (interleukin 7)
- IL7R (interleukin 7 receptor)
- ITPKB (inositol-trisphosphate 3-kinase B)
- JUN (Jun proto-oncogene, AP-1 transcription factor subunit)
- KITLG (KIT ligand)
- KLF10 (KLF transcription factor 10)
- KMT2E (lysine methyltransferase 2E (inactive))
- LCK (LCK proto-oncogene, Src family tyrosine kinase)
- LEF1 (lymphoid enhancer binding factor 1)
- LIF (LIF interleukin 6 family cytokine)
- MYB (MYB proto-oncogene, transcription factor)
- NCKAP1L (NCK associated protein 1 like)
- NKAP (NFKB activating protein)
- OCSTAMP (osteoclast stimulatory transmembrane protein)
- OGT (O-linked N-acetylglucosamine (GlcNAc) transferase)
- PCID2 (PCI domain containing 2)
- PF4 (platelet factor 4)
- PNP (purine nucleoside phosphorylase)
- PPARGC1B (PPARG coactivator 1 beta)
- PPP2R3C (protein phosphatase 2 regulatory subunit B''gamma)
- PRDM1 (PR/SET domain 1)
- PRKCA (protein kinase C alpha)
- PRKCZ (protein kinase C zeta)
- RARA (retinoic acid receptor alpha)
- RB1 (RB transcriptional corepressor 1)
- RIPK1 (receptor interacting serine/threonine kinase 1)
- RIPK2 (receptor interacting serine/threonine kinase 2)
- RUNX1 (RUNX family transcription factor 1)
- SART1 (spliceosome associated factor 1, recruiter of U4/U6.U5 tri-snRNP)
- SASH3 (SAM and SH3 domain containing 3)
- SHH (sonic hedgehog signaling molecule)
- SOCS5 (suppressor of cytokine signaling 5)
- STAT5A (signal transducer and activator of transcription 5A)
- STAT5B (signal transducer and activator of transcription 5B)
- SYK (spleen associated tyrosine kinase)
- TESC (tescalcin)
- TESPA1 (thymocyte expressed, positive selection associated 1)
- TGFBR2 (transforming growth factor beta receptor 2)
- TMEM64 (transmembrane protein 64)
- TNF (tumor necrosis factor)
- TNFSF11 (TNF superfamily member 11)
- TNFSF4 (TNF superfamily member 4)
- TNFSF9 (TNF superfamily member 9)
- TRAF6 (TNF receptor associated factor 6)
- VNN1 (vanin 1)
- XBP1 (X-box binding protein 1)
- ZAP70 (zeta chain of T cell receptor associated protein kinase 70)
- ZBTB1 (zinc finger and BTB domain containing 1)
- ZBTB16 (zinc finger and BTB domain containing 16)
- ZBTB46 (zinc finger and BTB domain containing 46)
